# BACH1 (BTB domain and CNC homolog 1)

Organism: Homo sapiens
Source: ChEA3 tissue library, heart
Content: genes co-expressed with the factor in samples of this tissue

Co-expressed genes (300):
ARRDC3, AKR1E2, TMTC3, SLC30A7, WDR36, ATP13A3, SOCS5, SLC4A7, ITGB8, RAB8B, RP11-632K20.7, RASA2, EDEM3, WDFY1, SLC35F5, LAMC1, RASSF8, UHRF2, ASCC3, HPS3, SPRED1, APPBP2, PAMR1, UBA6, DOCK7,
DYNC2H1, SKIC3, ATP11B, OSBPL8, SENP5, TBC1D19, DSEL, NBAS, PDE10A, AMFR, SEC23A, UGGT1, ADAMTS6, NOC3L, CEPT1, TBC1D12, SOAT1, AC005682.6, FAM171B, TFPI, ZNF805, DIPK2A, AK5, INVS, RELL1,
ATL3, PIGN, ZDHHC20, ZNF470, PAPPA, AL109923.1, SPAG9, MAN1A2, LIN7C, ATF2, DTD2, TGFBR1, GNB4, RP11-613M10.8, STK17B, SNX18, COPB1, SLC30A6, UGCG, CFAP299, DNAJC3, FEZF2, MYO1B, FSBP, DCUN1D3,
RAD51B, POMK, TMEM184C, MDM2, ANKIB1, THBS2, BTBD10, SLC71A1, VIRMA, TMED7, ZNF654, AKAP10, ZNF8-ERVK3-1, RPS6KC1, ZNF451, C2CD2, TRIM37, IL1RAP, MED23, CSNK1G3, ZBTB41, ZMYM1, CDK13, GDAP2, CARNMT1,
TNPO1, ZBTB1, RLF, ZUP1, BTBD8, CEP170, VGLL3, BIRC6, GMFB, FNIP1, CLTC, TBC1D32, RP11-384A12.1, BLTP3B, WASHC4, ZNF841, TAF2, IPMK, LNPK, AL513412.1, SLC5A3, TBC1D23, FBXL2, ZFYVE9, SACS,
APAF1, ITCH, ARFGEF1, PIK3C3, STAM2, SETX, SNX25, HIF1A, CYP51A1, RIC1, HERC4, TASOR, KLHL11, RP11-603K19.1, ZNF79, SNTB1, ANKRD30B, FOXB2, MLH3, ATM, PANX1, CDK14, VCPIP1, NUP58, MINDY3,
TWSG1, MFAP3, AC073052.1, COL5A2, DOCK10, SUMF1, LRRC58, ANTXR2, RPGRIP1L, AASDH, LMBR1, GPR180, FNDC3B, HSPD1P11, EFCAB13, LTN1, SRFBP1, ERO1A, ZDBF2, FBN1, MORC3, PTAR1, YEATS2, STXBP5, KLHL9,
CHM, TOPORS, HTR7, STAG1, TMX1, POFUT3, FOCAD, SLC35D1, FOXN2, ANXA10, ZCCHC7, ARB2A, AC006509.7, TMX2P1, NCBP1, ALCAM, STT3B, SRBD1, ATP8B2, REEP3, RAB33B, TMEM33, TRIO, DNAJC13, NRIP1,
RGPD8, ZNF81, MAP3K2, RNASEL, GALNT4, SPTY2D1, ZNF426, BET1, PMS2P3, ADAM10, COG3, ERCC6L2, RP11-474D14.2, RP2, MACF1, PUS7L, CDKL4, GS1-124K5.2, GPATCH2, TBC1D9, ZNF623, TNKS2, ARHGAP12, ATP6V1A, DENND4C,
STX6, TRPC4, DNAH10, PIK3R4, TMEM181, WDR43, GPD2, ZNF268, RAPGEF6, SMAD5, SLC2A13, USP32, LPIN2, RETREG3, FAM151B, GPSM2, TTC39B, BLZF1, ZNF558, KIAA1586, CRK, RP11-463D19.2, ZNF518B, ADAM17, ZFX,
CMTR2, WDR11, DHX8, AP4E1, RP11-420B22.2, POLK, IFIT5, ZNF616, HCFC2, AC013264.1, BTBD7, MYO1E, SEC24A, ZNF557, ZNF772, MKLN1, SPCS3, AGGF1, ZNF627, PRKCI, FHIP2A, TCP11L1, STAMBPL1, ITGAV, DHX40,
UBXN7, ZBTB6, METTL6, MIB1, SEC22A, TBC1D5, FARP2, PALS1, MIA3, RELCH, TRIM23, PPP4R1, P4HA1, DNM1P47, ZCCHC4, NBN, IL6ST, VPS54, VMA21, ZNF12, RAB23, TBC1D31, HACD4, PI4K2B, TRNT1
